Organism: Homo sapiens
Source: Enrichr library Cancer Cell Line Encyclopedia
Set type: genes highly expressed in a cancer cell line relative to other lines
Resource: https://portals.broadinstitute.org/ccle/home

Genes (106):
LOC415056 OPRPN SCGB1D2 DNM3 ADGRF2P SLC6A12 TSPAN16 LOC100506622 IDI2-AS1 ATP2B2 CCDC198 ACTL8 IFNE NRCAM RNF180 EMX2 LOC100652995 CFAP91 S100A5 SPON1 KCNH7 TRAV30 LOC151658 ARMC3 FAM81B
SLC14A2 ANKRD2 TCAM1P SOX17 TMEM50B IGFALS LOC100129098 DCAF12L1 LOC100505650 ZSCAN12P1 KLRA1P SLC34A2 WNT7A RASL12 RBP4 LOC100129597 LINC00472 CIMAP3 CILP SOSTDC1 CALB1 H4C5 TEKT2 AQP5 ITGB6
CDH6 CERT1 LOC283392 CFAP126 TRHDE MAL OSBPL11 FGF18 LOC100505619 RAPGEF3 IVNS1ABP ZBBX PSORS1C3 MARCHF1 SMIM5 CLDN16 LOC100505776 ENDOU MSR1 PTH2R CFAP47 DNAJB11 DNAH7 KCNJ16 RXFP1
PKD2L2 UBE2U PRKCI XK FOXJ1 ODZ3 PDIA3 STX18 ZNF311 RASSF9 ZNF474 UTS2 JSRP1 CCDC146 MACROD2 DNAJB13 SCGB2A1 DRC1 ACADL ALPL PLAC8L1 SLC60A2 LOC100505967 TMEM161B LOC100506591
DNAJC28 SLC30A2 CDC50A TDRD5 EMX2OS FIGN

Gene list: HEC251 ENDOMETRIUM
